Shortened sleep phase
Homo sapiens, Human Phenotype Ontology gene annotations

A tendency to sleep fewer hours than usual while feeling well-rested.

Identifier: HP:0033063
Synonyms: Short sleep
Parent terms: is a Sleep-wake cycle disturbance

Genes with this phenotype in their diseases (5):
- UBE3A (ubiquitin protein ligase E3A): Angelman syndrome due to maternal 15q11q13 deletion (ORPHA:98794, occasional)
- NPSR1 (neuropeptide S receptor 1): Familial Natural Short Sleep 3 (OMIM:621336, 2/2)
- ADRB1 (adrenoceptor beta 1): short sleep, familial natural, 2 (OMIM:618591, 6/7)
- OCA2 (OCA2 melanosomal transmembrane protein): Angelman syndrome due to maternal 15q11q13 deletion (ORPHA:98794, occasional)
- BHLHE41 (basic helix-loop-helix family member e41): short sleep, familial natural, 1 (OMIM:612975)
